Organism: Homo sapiens
Source: Enrichr library Transcription Factor PPIs
Set type: proteins that physically interact with the named protein or belong to its complex

Genes (34):
- APOBEC3G (apolipoprotein B mRNA editing enzyme catalytic subunit 3G)
- APP (amyloid beta precursor protein)
- BMI1 (BMI1 proto-oncogene, polycomb ring finger)
- CBFA2T2 (CBFA2/RUNX1 partner transcriptional co-repressor 2)
- CDK9 (cyclin dependent kinase 9)
- CEBPZ (CCAAT enhancer binding protein zeta)
- CHGB (chromogranin B)
- COL7A1 (collagen type VII alpha 1 chain)
- CUL5 (cullin 5)
- DHX36 (DEAH-box helicase 36)
- DST (dystonin)
- ELAVL1 (ELAV like RNA binding protein 1)
- FOXP3 (forkhead box P3)
- GAS7 (growth arrest specific 7)
- INTS13 (integrator complex subunit 13)
- JUN (Jun proto-oncogene, AP-1 transcription factor subunit)
- MAP2 (microtubule associated protein 2)
- MYC (MYC proto-oncogene, bHLH transcription factor)
- MYOD1 (myogenic differentiation 1)
- NGFR (nerve growth factor receptor)
- PDIA3 (protein disulfide isomerase family A member 3)
- PRKACB (protein kinase cAMP-activated catalytic subunit beta)
- RAB2A (RAB2A, member RAS oncogene family)
- RARS1 (arginyl-tRNA synthetase 1)
- RNF2 (ring finger protein 2)
- RPL35 (ribosomal protein L35)
- RUNX1 (RUNX family transcription factor 1)
- RUNX2 (RUNX family transcription factor 2)
- RUNX3 (RUNX family transcription factor 3)
- SERPING1 (serpin family G member 1)
- SLC4A10 (solute carrier family 4 member 10)
- SPARCL1 (SPARC like 1)
- UBC (ubiquitin C)
- UTP3 (UTP3 small subunit processome component)

Set: CBFB
